Organism: Rattus norvegicus
Source: miEAA, miRWalk GO mature

microRNAs (2):
rno-miR-128-3p, rno-miR-146a-5p

microRNA set: GO0051963 regulation of synapse assembly
